Set: KLF12
Organism: Homo sapiens
Source: Harmonizome dataset JASPAR Predicted Human Transcription Factor Targets 2025
Set type: transcription factor
Association: target gene-transcription factor associations predicted using known transcription factor binding site motifs
Measurement: association by computational motif search
Kruppel-like factor 12. Activator protein-2 alpha (AP-2 alpha) is a developmentally-regulated transcription factor and important regulator of gene expression during vertebrate development and carcinogenesis. The protein encoded by this gene is a member of the Kruppel-like zinc finger protein family and can repress expression of the AP-2 alpha gene by binding to a specific site in the AP-2 alpha gene promoter. Repression by the encoded protein requires binding with a corepressor, CtBP1. Two transcript variants encoding different isoforms have been found for this gene. [provided by RefSeq, Jul 2008] (NCBI Entrez Gene Database, 11278)
Link: https://ncbi.nlm.nih.gov/gene/11278

Genes (2500):
SYCE3 TAF4 PPP2R5C RNF213 TESMIN CARM1 ARRDC1 LMBR1 R3HDM4 CAMK2G NOVA2 MEX3D HIPK2 CPLX1 GRID1 LEPROT GAREM2 IGLON5 TVP23C-CDRT4 ZNF512B PASD1 GSDMA ZXDC LTBP3 MRPL23
RFLNA ZBTB7A TRABD2B TSPYL2 PRDM15 BAIAP2L1 TMEM240 RNASE7 ZCCHC14 CSNK2A2 WDR45B CUEDC1 CLMN ADNP IRF2BP2 RANBP9 FBXO11 ADCY8 PHF7 PRDM16 MGAT4B BSG NETO1 RNF170 ASMTL
KIFC2 LHFPL3 SF1 SND1 PPP2R3B NPRL3 SRMS UPP2 MAP3K15 RIMS4 LRP5 PLPP2 SALL3 CPTP KCNK9 COMMD3-BMI1 BACH2 NXN TMEM253 KAT6A BEND7 IQUB ANKH SUMO2 KMT2C
QTGAL EML3 CACNG4 SOWAHC NR2F6 CERS1 AGO2 CNIH3 SLC45A4 ACVR1 BRD1 MSI1 FNDC10 AKT3 KDM2A KIF26A RORA KCNH8 PRKD2 ZNF319 LRRC37A3 CCDC110 GIGYF1 INTS11 TMEM276
TIMP2 PKDCC STK39 WEE2 DENND11 USP34 RBPMS2 BCORL1 SEPTIN10 AXIN1 FAM78B GAS6 SOX18 ECHS1 ATP6V1E2 IRX2 DRD4 PWWP2B PRKCA FAM174C AGRN DVL1 CLSTN1 CAMTA1 ARPIN-AP3S2
CARD19 UBE2L5 CRHR1 MED13L SLIT3 FGD1 TMEM132C CYB5R1 CUL3 PRICKLE4 ZC3H12C DOK7 PLXNB2 SLCO3A1 RGS11 CD99 PTPN12 RNF228 KLF16 NR1H2 SDC3 ANKRD9 SAMD14 LMNA PMM1
TULP4 KCNJ10 METRNL CAMK2N1 ZFP28 PIWIL1 PIANP PKMYT1 KCNQ2 UCMA RNASEH1 CAPZB MLLT6 SALL1 TCEA2 DIP2C SMURF1 BMP8B ZBTB44 SPPL3 SCO2 EPHB4 FOXI3 TRAF3 GALNT9
CELF6 MEX3A TGIF2-RAB5IF KDM7A TCERG1L SAMD1 HOOK3 CDKN1C ZSWIM6 RNF38 TSC22D1 SGSH EN2 KLF3 GRTP1 ADAMTS2 MPP3 PLD5 PLPPR3 REV3L CACNA1B GSDMD SLC12A7 APCDD1 VEGFC
B3GAT1 CCDC92B FOXF2 RNF103 ZNRF3 HES5 GATAD2B ZNF367 CHD6 ZFPM1 CTNNBIP1 CACNA1H SPAM1 NAT16 SAE1 CAMK2N2 WNT4 RILPL1 ZNF579 ZBTB7B DOC2B NRARP GDNF MACF1 PLXNA3
GSG1L PDZD4 SATB1 AUTS2 VEZF1 ZFP41 TEAD3 RUNX1 F8A2 TFAP4 CCDC188 TTYH3 SLC25A23 WWC3 ZFR PUSL1 IGF2BP2 LRRC73 GSE1 CCNI LPCAT1 NDST2 PDE8B HP1BP3 ENAH
EZR PHRF1 KAT2B CIMAP1A CNOT6L RAI2 SKIL MAP3K21 FOXF1 CYS1 INSYN1 NOC2L KIAA1549 ATXN2 SHC2 SETBP1 TBC1D10B ZNF618 H4C15 BMP1 CDK2AP1 SHANK1 CTCFL CDC25B CHMP1A
SPATA33 MAP4K2 SLC66A2 SRCIN1 FOXC1 JAG2 BRAF KREMEN2 CCDC112 RNF208 CHRM4 BOLA2B KDELR2 ENPP1 SACK1G ZNF865 SLC22A31 PPP1CA CELSR1 KCNQ1 CEBPA TCF3 PREX1 PXDN NUDT14
FBXL4 HID1 POU4F2 BHLHA15 CDH23 ZNFX1 NAA38 CANT1 POLR1D ETF1 NOVA1 MTSS2 BRD3 N4BP2L1 SUSD4 GNG4 MAN1C1 PINX1 SBNO2 JAZF1 ARHGDIG TMEM158 MYO19 PRRX2 BEAN1
GUCY1A2 ZBTB21 MAGEA9B SLC8A2 DIRAS1 IHH PPP1R15B F8A1 PTPRT PATZ1 SLC66A3 CASKIN1 ELF4 SLC6A8 TMEM40 PTPRH TSPY10 CENPB NSMF SCD5 GATA2 MLXIPL MRPL41 SCMH1 MLLT1
PKN1 ST6GALNAC4 FUOM SMIM29 TET3 LRIG1 SLC25A1 NATD1 GAL3ST3 PDLIM7 KANK2 ENOX1 MXD4 SPATA6 CYP46A1 CHEK2 FAM131C MIER2 SMAD2 PPDPF SS18L1 ZNF611 DUSP8 SLC2A4RG MYL11
VGF DLG5 TP53I11 ZMYND19 SLC2A1 GRK5 HEG1 FASN APBB2 IQSEC1 AMMECR1L GPR137B SLC7A1 KCNK3 NKX6-2 CCDC102A MAPK11 BACE2 PLCD3 TBKBP1 FZD7 CHKA CERK SLC5A3 USP46
KDSR CSMD2 BCL11A CDH4 ZMIZ1 PARD3 DNMT3L KIF13B NHSL1 SMIM24 CLYBL RFNG SEPHS1 MLLT3 CHML ZNF703 EFNB2 ARSD RASA2 SLC25A6 SEMA4D LINC02893 PARD6G GAS7 KLF4
AFDN STX1B ZNF362 POU6F1 SPRED2 CSTB EIF4G3 NANOS1 VPS37D SH3BP2 LOXL4 JAKMIP1 IGF1R CKB ING3 PRKD3 ANKS1B KHDRBS3 ARPC4-TTLL3 PRSS27 ELOVL1 ZNF395 TMEM121B ACBD4 RPS6KA1
DYNC1LI1 MEIS3 NDRG3 ATRNL1 SMIM10L2B STK24 TRIB2 RTL6 EHMT1 PHF21A FOXA2 MAX KIF12 TRIM17 SHISA7 SESTD1 CACNG8 NACC2 BCL2 TMEM65 LDOC1 FYN TWSG1 UBTD2 RREB1
UAP1L1 NT5DC3 TSHZ3 PODNL1 MAPK9 RGS12 TNFRSF13C XKR6 LY6H RGMA MMS19 UBL4A HEBP1 GFPT2 LHX4 CCNF WDFY3 DENND5B TGFB1 ADRB1 VAMP2 GNAQ CFAP99 EEIG1 CNNM4
C2CD4C DCAF12L2 PALM NOL4L JPH4 NGFR NPHP3 TRIM62 SLC25A29 DPF1 WDR47 ARSA GPR26 KCTD1 NR6A1 SACK1F LRRC4B RGS9BP AP5B1 SNTA1 SGSM2 NCOR2 CIB2 GNA13 AP1S2
CRMP1 PRCD PLEKHA7 MFHAS1 DBNDD1 B4GALT5 NR3C2 SURF1 PPAN-P2RY11 LRRC14 ALPL PRAME TMEM163 PPP6R1 TAFA5 STUM SMURF2 DPY19L1 RAB6B TBPL2 NPTXR FA2H MTUS2 PRKX LONP1
HERC4 WWC2 TPPP ZFYVE28 CORO1B BRINP1 CDC42BPB USP48 SAMD4B RNF157 GABRD PDE9A VMAC AGAP1 ZC3H7A INAFM1 INAFM2 SCAF4 SYP ATP11B COLEC11 PURG WRN SCT SIAH2
CAMK1D KLF12 ARFGEF1 PITPNM2 NEMP1 RTL5 SP3 CACNG7 ARHGAP8 ANK1 SFPQ CRYZ TYW3 TUT4 SMIM44 TMEM150C UNC13D MAFK PLA2G12A BRAT1 HOXD10 ULK1 PLXND1 PDGFC PPP4R1
CCNK ADGRG2 FBXL20 CDK17 ARHGAP22 SHKBP1 GNAZ EBF4 CHD3 LPIN2 HRURF PLCXD1 MAFA PRKCSH E2F1 TTC6 WDR53 UBA3 PRKN H1-0 PRICKLE1 HLA-DMA CRTAC1 JMJD7 JMJD7-PLA2G4B
GNL1 NELFB PIERCE1 KPNA3 EPOP RTN2 PPP2R2C INO80 TP53INP1 SLC25A37 DNPEP ZBTB34 LSM14B WDFY1 BEND5 POGZ SPAG9 GDPD5 IL11 CNOT6 ZNF347 INSYN2A ATP8B3 FBXO2 CDK9
ZNF296 MAN1A1 SPNS1 IDH3A SRPK1 CCSAP IER5L AZIN2 TMEM164 NPPC ADCY5 NOTCH3 FBN3 SLTM XYLT1 CEP72 ABTB1 SH3KBP1 BRD7 SEMA3F CRTC3 TTC7B SPRN SCRIB ZFP36L2
LRRC10B GLUL CADM4 EPS15 GABBR1 ZKSCAN2 PRPSAP1 BEGAIN HIF3A NUTM2E SH3GLB2 SEPTIN5 KLHL17 ZNF704 FSCN1 PAQR9 CASK EGR3 PUS1 DNER SETD3 VENTX MROH1 ACOT7 SLC27A4
TLE1 TCTA CBX7 HDAC5 IRX5 ABL1 KLK8 CUX1 SOX11 ZHX3 MAFB H1-10 CACNA2D2 NRTN PANX2 RGS19 OPRL1 PRR18 TTLL8 PRXL2C GRIK5 HHIP INSR FAM131B TNS1-AS1
CDYL2 FOXD1 ENTPD8 SRRM3 ATP5ME B4GALT1 RHBDL3 ASPNAT ERBB3 VSTM5 LOC390937 PYGO1 DRAP1 HS3ST5 NPHS1 DIAPH1 MARCKSL1 UBTD1 STAU1 DPYSL4 MCL1 CSMD1 PDZD2 SERTAD2 ECHDC3
ZNF516 SMG6 MBTD1 NECTIN1 ZBED4 DNAAF1 ASTN2 FAM193A ARHGAP9 PSIP1 KCNB1 CEBPD NUAK1 LZTS1 PDPK1 FOXH1 DLGAP3 RHEB ZBTB24 TRNP1 REV1 EPHA1 ENTPD2 RAPGEF2 TWIST2
CELSR2 CHD1 NOTCH2NLB ABR LMNTD2 POU3F2 TEX9 MSRB2 EIF4EBP1 MARCHF10 TBC1D5 KCNK12 CASZ1 RASGRP2 UBR5 PFN1 ADGRB2 WNK4 CPNE5 ZFTA DEAF1 ASPHD1 ALX3 PRR3 EFNA2
NCOA3 CBFA2T2 AGPAT3 CYB5R3 NUBP2 GATA5 PPM1J MED26 DOCK6 DAGLA SEC14L5 VPS37C WASL FBH1 COX20 KCNC4 YPEL3 SYN1 RND2 TARS3 ONECUT3 DNAAF9 RAP2A CDH2 ATP13A2
ADAMTS17 NTF3 MTA1 SYNJ2 ZYX TBC1D10A FZD2 SH3PXD2A ARHGAP32 CHD7 MEGF9 ZBTB20 ZNF511-PRAP1 MCF2L HSDL1 GPR27 KDM4B SEMA5A LMNB2 PSME2 TRAF6 RAG1 TMEM44 CAMSAP1 CARD11
CEBPB SUN1 EOLA2 PLD2 MFGE8 GRIFIN PPP1R16A LAMA5 TRIP6 RASA4B SYCE1 MARCHF11 CBX2 CISH EGLN1 CCDC122 ODAD1 CREBBP PABPC4 ECI2 LATS2 ILKAP CTXN1 PIKFYVE DPP9
UBE2O PLEKHM1 PAXIP1 ACVR1B IFNGR2 SHANK3 ADCY7 UBE2Q2 C2CD2 PDGFB DNAJB14 PIAS4 FOXO1 NLRP3 GBX2 CACNB4 TNRC6C CENPT MYB STRN ITPK1 ERN1 CD99L2 AP3B2 EEF2KMT
GALNT10 ENTREP3 FBXL16 SLC18A3 CSAD SDK1 POPDC1 GRIN2B MMD2 STAC2 SYDE2 FAXC RNF103-CHMP3 MEIS2 BTG1 TUBB4A GSDME PJA1 GREB1L WT1 RIPK2 PFKL TSPAN9 TSPAN2 SENP3
ANO1 FZD10 RABAC1 PPP2R5E ARFRP1 TMCC3 SLC35E4 ITM2C TRAPPC3 NPAS2 FBXO33 FBXL17 SHISA8 NKD1 GCSH TMEM50B KCNMB4 PGBD5 BNIP3 HDAC4 UBE2J2 ZDHHC23 PSCA SCN1B SYPL1
FMNL3 RRP36 YPEL4 ADGRL1 LNX1 SYNC SQSTM1 CCKBR UACA MAGED4B MEIS1 ST20-MTHFS CRB2 RNF19B F8A3 SLC66A1 COBL PMEPA1 SMARCC2 MESP1 AFF4 UQCR11 MNX1 ACAA2 PRTFDC1
MAGEA2 KRI1 DDX59 MCFD2 PITPNM3 MOB3A SOX12 ZNF652 ZCCHC24 RING1 NCS1 CCDC42 FGFR3 P3H3 KCNIP2 PTPRJ CDPF1 PAG1 DENND2D HS3ST4 ELFN1 FNIP1 ZBTB25 FBXO41 VAX2
SP5 PRTG ASAP2 RAB22A CPEB2 NELFA PID1 FOXE3 RBMS1 RFX4 WBP1 RFX3 ZNF853 AGPAT2 PEDS1 B3GAT2 MYRF CBFB ROCK1 MRPL11 TMEM255B MYO5C ZSWIM9 PTGIS TERT
EPN1 CLCF1 ZIC2 ZFAND5 PLEKHD1 BBLN PIGP PTPRS MDGA2 FRMD1 HCN2 RNF217 NUDT8 FLNC PKP2 USF2 SCN5A CALM3 VDAC1 VAT1 HIVEP3 DLX2 BRF1 AP3D1 DOCK9
NECTIN2 TRMT61A PATL1 LRRC24 UTP18 ADAM12 GPM6B KCNQ3 FOXD2 ELAPOR2 IDNK MAPK12 PDLIM1 HIC1 RAB6A CBX6 TOX2 YBX3 ADRA2C MXRA7 ATL3 MKRN1 FLYWCH2 GDF7 TFPI
FEM1C ACTC1 FAM120C PKD1 CDAN1 GJB6 BAMBI FZR1 TPT1 NKX2-8 SETD2 PUS7 CMTM4 MAPK1 DPYSL2 DLGAP4 FIZ1 GRB14 MYO1E REEP1 ADRA2B CCDC92 HYI AKR7A2 SYT15B
ANO7 TASOR PPFIA3 EEA1 NIFK AIF1L PIGZ OAF KCNH6 PTGES2 PTK7 PBX3 MCUR1 ARVCF ASAP1 SOCS1 ZNF609 CLBA1 MCM7 INPP5E UBE2Z NXPH4 GRHL1 AFG3L2 FXYD6-FXYD2
NDN STRN3 LINGO3 OBSL1 RNF145 USP32 FLII NRP1 SLC27A6 TMEM131 PXDC1 C1RL HAPLN4 ABCC8 CPLX3 GPC4 SIK3 SPPL2A GMFG CUL7 ATP8A1 SSH2 DUSP9 CD164L2 LMX1B
GPSM1 CDC34 ESYT2 GCLM NRG3 SLCO4A1 MYH9 CABP7 KLF15 ANKRD10 DOCK5 DEGS2 SFRP1 TRIM65 ZMYM2 AGTPBP1 TMEM263 STARD9 MAP2K2 EXD3 NOXA1 KSR1 ZNF7 NUP160 BACE1
PAH DYNLL1 VAV2 PRKCZ EPHX3 TPRG1L ESAM TELO2 RNF152 DCLK1 RBFOX3 USH1G SEZ6 CPVL HOXA13 ARHGEF17 ADAMTS9 IMPA2 GPC1 CTSD LIN7A ELOVL2 NDST3 SMG1 ANKLE2
CHN1 ZBTB2 RDX KIF21B SPINK2 PPP1CC MAGEA10 BAD KREMEN1 EXT1 ZNF160 GSC2 ATP2A3 GPR12 ARHGEF4 PEMT GOLGA6L2 CAMSAP2 EMP3 DRC4 NR1D2 TMDD1 KCNK1 RECQL4 HAND2
THOC7 KLHL25 ZC3H4 IRX3 UTF1 MMS22L IQGAP1 FOXO6 SUV39H2 ABITRAM GPR153 SH3D19 FAM81A POC1B-GALNT4 LRRC38 KIF13A AP1G1 B4GALNT1 NADSYN1 ZNF316 SH3PXD2B FAM20B PHOSPHO1 SUSD3 STAG3
TP73 CSAG3 BEND6 RSF1 EIF4E1B PELI1 MMGT1 GNB1 GTF2IRD2B GPRIN1 H3C13 NRAS PABPC1 APBB1 VWCE PCDHB16 HES2 OPRD1 U2SURP LLGL1 EPS8L2 BCL7B FBRSL1 LY75-CD302 SYDE1
DENND10 LMTK1 ZSWIM4 ZNF318 YTHDF1 RAPH1 MAPK15 HMX3 TMEM238 FLT4 WDR86 DPP4 FAM47E-STBD1 SEMA6B CCNO CCN2 ZNF232 PSD2 ADAMTS7 HOXD13 CNRIP1 TXN2 DECR2 MZT2A LRFN1
CD177 CRIM1 P2RX2 A4GALT FGFR1 GRM2 YWHAH CRAT S100A10 MMP11 DCAF15 DPH7 MED15 ANKRD13D SALL4 KLK6 CXXC4 PIP4K2B GRK2 RIMS2 TADA2A IGSF21 TMEM131L HCN4 FOXP1
STRN4 ADSS1 ARHGAP23 NETO2 SEZ6L2 LGALS12 VSTM2L FOXA1 IGF2BP3 FIGLA STUB1 TPTE GNPNAT1 ARID3C UBL3 BCL9L HSF5 SELENOO HECW2 SNTG2 FBLN5 TTC3 GOLGA6L1 PABPN1 TNFRSF11A
MOGAT2 MMP23B NCKAP5L RRBP1 DOT1L SDCCAG8 CHKB ADAMTS5 SLC39A13-AS1 KDM6B BRSK2 PDCD7 HNRNPF SNAI3 ZIC5 TACC3 CABLES2 SLC16A11 TNFRSF12A CRYL1 PPP1R18 RAB11FIP4 AAMDC PTPRD SKAP1
YARS1 TPGS1 TMCC2 TCF24 SRSF12 KIAA1755 USP25 TMEM245 AFMID BID FRMD5 INHBB GOLGA2 TDRP PLEKHA5 MAST3 PAFAH1B3 KLHL32 MTCH1 TOB2 METAP1 REPS2 ALPK3 LIN28A MTURN
PIP4K2A WHRN REEP6 SAMD11 DENND2A EVC PPP2R2D CHSY3 PRSS12 SNX30 SEMA7A SNCB RASA3 IRX1 SCAF1 NCOA6 C1QL3 CYFIP1 NXPH3 ITPKC CXCR4 KLHL13 TANGO2 HGSNAT DMTN
TMEM38A MARCHF4 ERICH1 DMWD RRAGD SKIDA1 MTCL1 ZDHHC13 METAP2 CBLN3 IRS2 ETNK2 RGCC WIZ PPP3CB SLC37A4 ZNF384 IRAK1 MATN3 LIN9 ORAI3 ZBTB46 LONRF2 HAPSTR1 RNF130
RASA4 MRPS6 SOCS6 TMEM151B STOM SFTPC RNASEH2A TRAK1 KCNB2 LRMDA PSMD2 ABCA3 PLEC MATN4 ASCL1 AAMP MBD6 MAGED4 ARHGAP12 NTN4 KATNAL1 SAPCD2 HCK COL8A2 TESK1
PTPN21 PGM3 PDXK EXOC2 DCAF12L1 ANKDD1A RNF126 SPTBN2 KCND1 CBL TSPAN17 SPIRE1 CBX4 SMAD9 TKT APOA1 DNAJC5 DCTN2 CNNM3 RAN EPHB2 BAHD1 FAM246A TMED8 CDK4
SRGAP2B ERVMER34-1 DSEL PPP4R2 UQCC5 FREM3 EML4 PSMA7 PLPP4 PERP ATP11A FCHSD2 CCSER2 B3GALT6 KIF5C GAS1 DENND1B CFAP97 TLNRD1 ATXN7L3 WASHC1 CCDC71L IFT25 HOMER3 DIPK1A
LRRTM1 EFHD2 PLEKHG4B NKAIN2 SLC6A20 TMEM200C COL18A1 TRAP1 PPIB TRMT1L ZNF827 ARAP3 GREB1 PRR5-ARHGAP8 DLGAP1 ZNF423 TMEM266 DLL4 TRAPPC9 HS2ST1 TSPAN31 MAP7 POU2F1 MRPS34 KEAP1
FOXM1 TULP3 SLC25A17 CSNK1G2 COX7A1 KIF3C SAMD12 ATP8B2 TGFA VCY PROC CARS2 RHOT2 RDH10 NFATC1 RYK OTUD5 PCDH10 GOLGA6L10 CDH24 BRD10 CISD3 PTPRA CAPN5 TMEM275
ESYT3 PRPF40A ADAM10 HSPA8 STBD1 LNX2 KCNS2 PGGHG PDLIM4 EHD4 ERFE TXNDC16 CITED4 USHBP1 MN1 IDH2 GJD2 DTNBP1 SYT2 MPPED2 USP22 SOBP RIBC2 SMC1B ZBTB12
ACKR4 KHK TK1 HES6 AMPH TBC1D24 ATG4B THAP4 MPST IFNLR1 TMEM47 EFNA3 DAZAP1 POFUT1 PLAGL2 MAFG FRMPD1 AJAP1 FOXP4 KCNK15 LRBA PSTPIP2 DCLK3 FAM78A RAP1GAP2
NOG OLFM2 TNNI2 UBE2N NLGN2 BICC1 EOGT LGI3 NYNRIN MGAT5B CDC42BPA TRPM5 FAM124A COL20A1 TLCD3A PRKCQ TRIM7 GSKIP NBPF10 SUSD1 SOAT2 PHF12 ACSL4 GPR135 MEMO1
TMEM9B FBXW7 HOMER1 USP39 ADRA1D BARHL2 CSPG4 KCNMA1 HMG20A SGPP2 PPP4R3A XPO7 KCNE5 PNMA1 YPEL2 CDHR5 RIMS3 CHRNA3 VARS1 CYP24A1 TMEM134 XPO6 IGSF9B KLHL29 PLEKHN1
PBX2 ARHGEF25 PODXL2 SHE DCTD SLC49A3 SCGB3A1 FLT3 SLC22A3 ESPN PTGR3 LMX1A HPN SFRP2 BMP2K ITPR2 PPP1R12C D2HGDH TMEM187 POLD1 TRPM2 CTDSP2 ZNF639 FAM120B KCNG2
JUND PRR36 FBXW5 UNC119 ARHGEF1 FBXO39 PRR5 CORIN CFAP418 CADPS2 GIT1 ARHGAP17 ACACA GRSF1 ADAMTSL5 KDM3B MAN1A2 USP42 PWWP2A GALP ANKRD16 ANP32A TP53BP2 TRIM52 MMP24OS
ANAPC2 TNFRSF4 PCGF6 SLC9A5 SARAF SRXN1 ELAVL1 SCRT1 TONSL ZFYVE21 VAV3 TDRD7 ATP9B AK8 PRKAA1 FAM193B RTL8B ADCY9 GPR146 ANKRD52 RBM38 NUTF2 SCUBE1 ZNF888 CIMAP1B
DHRS1 NPC1 SOX17 KALRN ACTR1B DNMT3B HNRNPL TTL MYO5B BHLHE23 EXOSC6 JSRP1 MAPK8IP1 CKS1B GDF6 SENP5 DMBX1 NYAP1 MTA3 ZNF385A CLCN2 SMIM14 UBE2W DOCK7 CYFIP2
PPP1R3G PCBP3 RAD21 CYP26B1 LRRC45 URGCP-MRPS24 RTN4RL2 MBOAT2 TTLL9 DUSP15 DNAJC22 HMX1 FOXI2 ERGIC1 RNF144A TLE6 LDLRAP1 WDR1 HHEX TBC1D25 TMEM221 ZDHHC21 FHIP1A PROB1 STIMATE
STIMATE-MUSTN1 TIRAP SPMIP4 KMT2A CFAP46 BNIP2 STKLD1 SOX8 HRK SBNO1 RTKN2 TCEA3 KIF1C VCX2 ACD AK1 GAMT ERBB4 SH3RF1 CMIP SEC61A2 SSTR4 CHST8 DNAJB5 ZDHHC20
DISP3 SLC9A7 KANK4 XXYLT1 FOXJ2 ZFP62 LRP3 CDIP1 HLF ABCC4 ZNF57 LAG3 PEAK1 TEAD2 PHIP H2AC11 ATP6V0C RASIP1 SLC16A2 NLGN1 PACS1 SLC38A10 MAP1S HEATR6 ALKBH2
ARF5 PITX1 PNMA2 SNX25 ALDH4A1 VANGL1 TRERF1 PIK3R1 INPP5F BAIAP3 EMP2 NAB2 KLK13 ADAM19 EFS TENM4 ADAMTS15 THAP12 GVQW3 COTL1 AJUBA UBAP2 MMP28 NHP2 HNRNPK
PTPRU TBX2 CYLD PTPMT1 ACOXL SLIT2 POPDC3 AMELY GLI1 NKRF RHBDL1 PIAS3 TRIM25 ST6GALNAC2 AKAIN1 ZDHHC18 R3HDM2 FZD8 PHACTR3 ANKRD62 FAM20A BOLL SLC38A1 EPHB6 IGDCC3
PSMG2 EMILIN3 BEND4 RARG SORCS1 DNAJB2 TOX3 DACT2 ADCYAP1R1 ASF1B NKX1-1 TRIM11 SLC37A2 EIF4E3 NACAD FAM220A SMIM10L3 ZNF503 RPL28 MPND ZNF385B HR SYNGR2 AKIRIN2 REM2
NPRL2 FZD4 SLC4A7 RAB5A RBMXL1 KYAT3 PABIR2 ST14 RPS6KA3 CST3 HSDL2 ANKRD30A PDE5A PPP4C MDK NECAB2 HOXC13 BARD1 TMEM132B CSGALNACT1 COL27A1 TLE5 EMC8 GABBR2 MAGI1
NME3 BAZ1B ZNF696 SYCN NRG2 RETREG1 KMT2B EVA1B ZDHHC14 SERPINE2 GOLGA8M PPIA IKZF2 AFAP1L1 NR4A2 GAB4 KRABD3 TCEA1 APTX GSPT1 CACNG6 PRRC1 FBXL13 PPP2R3A LDB2
ZNF616 NAA10 ARHGAP4 COL4A1 SOX21 NDUFAF8 KIF26B BRI3BP HS3ST6 ZNF492 DNAH3 TCFL5 CTNS SHPK MAPK8IP3 NCMAP KRT86 HNRNPDL CACNB1 CC2D1B NOP9 DIXDC1 MYO5A UBAC1 GARRE1
AFAP1 COL22A1 GNG7 SH3BGRL CCDC78 RASGEF1A ARFGEF3 PPEF1 ARPC5 CATSPERG ZNF713 ALOX5 SPINDOC NFIX MSL1 NEDD4 DYRK1B KRTAP5-11 AMOT BSPRY ATP2A1 SPESP1 NKIRAS1 HRH3 CARMIL2
MSX1 ZNF677 SREBF2 CDK5R2 WNK3 NKAIN1 LIX1L INSM1 PAPSS2 AMDHD2 C2CD5 MYLIP RANBP3 DUSP7 NDRG2 HOOK1 PHF21B PPP1R14B KCNC1 DUSP16 XPO5 KRTAP2-3 MAEL PCBD2 XKR7
ADAMTSL4 H2AX KLF14 TMEM178B ILDR2 MGRN1 PDIA2 MOCS1 TSTD1 TCF20 ADAM11 ANKRD13B CACNA2D1 TMEM259 CDC37 HYCC1 ITGB4 BAIAP2 DIPK1B XKR5 AKAP17A SPATC1L IGF2BP1 LRP12 ZC3H3
ZNF10 TMED7-TICAM2 POMC DUSP3 HS6ST1 UNC13A TMTC4 THEMIS2 TBL2 MED14 NABP1 FBXL3 CD8A FIGNL2 SWAP70 NADK2 C5 SAMD5 MXRA5 ZDHHC3 KLF13 UBE3A LRP11 SNAP25 GALNTL6
CTHRC1 ATP5PD LIF DSC3 MRPL40 NOTCH1 LAMC1 C1QL1 CDON KCTD15 LRRC20 SCNN1G RAB11FIP2 ARHGAP36 OLFML2B COX17 BIN1 ATP2B1 KANTR CLDN3 TMEM59L CRACDL ITGA5 MAP4K5 EFNB3
DNMT1 BRMS1L PTPN14 BRWD3 BARX1 CD24 POGLUT3 TLE7 DDIT3 QSER1 HOXD8 ARAP2 SOCS3 MFSD2A SLC30A2 B4GALNT3 ADORA1 CDC25C MMP17 SOCS4 ARHGAP42 DOK5 OAZ2 ACAP2 OSTF1
CHRNA5 GABRE TLL2 FEV SLC22A17 PTGER3 RCOR1 TNFRSF21 FZD9 MORC4 NKX3-1 TESC RAB28 OGFRL1 CARNMT1 CNTN5 ACTA1 GPR139 GAB3 KYAT1 USP27X LYSMD4 ARHGAP26 CERS3 DHX58
PLEKHH3 TNIK FAM50A KIF9 TRIB1 ST3GAL1 STX16 ATP9A PMPCA ENTR1 ZAR1 GOLGA8K SLC15A4 FLRT1 YWHAG PEDS1-UBE2V1 KIAA1191 CIAO1 TMEM127 MIA3 MATCAP1 KCNH3 SP4 ZC3HAV1L PAX1
GOLGA6L6 TAPT1 KDELR1 FANK1 DHX32 BHLHE22 RCAN2 LPAR1 LETM1 METTL8 PRELID1 RAB24 CDHR3 WNT7B STOX2 UNC5D STON1-GTF2A1L PGRMC1 RHBDF1 TPBGL KISS1R PPP3CC KCNIP4 RTL8A SNX16
ARHGEF5 CXCL3 TSPAN32 RAB2A CFAP43 HAS2 NPDC1 SVBP TTBK2 KIF17 SMIM7 NT5C3B TMEFF2 ACTL6B STYXL1 SSNA1 PITRM1 BAX TPMT RBFOX2 UBFD1 FNTA EARS2 SOS2 TBX4
PAIP1 ZNF777 PPP1R12A PKP4 CHCHD7 ATP6V0A2 DHX34 KCTD12 XKR4 BCL7C HOXD9 SCN4B INPP5A CSNK1D ERC2 NID1 DNAJA1 TFCP2L1 CERS6 EPHA8 FCHSD1 SLC24A3 STX1A PTPN9 EPS15L1
PJA2 DNAJC13 F2R CFAP74 KRT8 SORL1 MAP4 ADGRA1 PIAS1 ALDH18A1 PHF2 GOLGA6L24 CACNG2 FAM228B UBE2K BLMH HPCAL4 TPSD1 EVI5L ZNF852 CDC42EP2 EIF3A RHBDF2 LARP4B KCNT1
DUSP2 ZNF600 YPEL5 ERLN KRTCAP3 PTTG1IP PTPRN2 BLACAT1 EDEM1 NALF2 TRPC3 TSPAN14 SMC1A PPP1R13B CUX2 TMEM98 FSTL4 NDUFB11 FJX1 TMEM220 PTPN3 PALM2AKAP2 TRIM67 GRIN2C SHC1
PLPP1 KAT2A RAB5C KCNJ8 KCNH4 LCA5L MED6 ADAMTS8 SPMAP2L PKIA GOLGA6A NTSR1 HMCN2 ENOPH1 CAMK2D TUBA1C ABO TMCO4 CORO2A VPS54 MACROD1 DGCR2 TFAP2C KRTAP2-2 CORO6
ZNRF1 MTMR10 TRAPPC10 ZNF775 MVB12B KIF19 GNB2 SCX AMN1 ARHGEF3 ARL8A DVL3 ZNF836 LGR4 PEG10 TAOK2 SEC14L2 KIAA0930 PLA2G15 DACH1 EPN2 CPNE7 VOPP1 SRSF9 ELF2
ABCB9 FAM20C CIB1 BCL11B NKX2-2 PAWR RBM15 SERTAD4 CCDC88C NAT14 CACUL1 ACER3 TIGD3 TMCO1 TPM2 PPHLN1 YAF2 ITPRIPL2 FBXW4 FAM110C SMPD3 DKKL1 TMEM208 H2AB2 UNKL
MYLK HEY1 UBE2QL1 BTBD6 PDLIM5 NCOA1 ZNF761 ZNF212 NTRK3 PRSS22 PNMA6A WRAP73 MTSS1 RAI14 RAPGEF5 RGS10 NOTCH2NLC CEMIP GGA3 HOXB4 TRAM1 DNAJA2 NLK TBL1Y ALPP
S1PR2 GINS1 ABHD12 JPT2 MAGEA6 CHCHD10 ACSS1 HOXC12 RPS6KL1 NOS1AP SRRM4 EN1 BEX2 OSER1 CAMSAP3 CAPN15 PDE7A MRPL20 SDC1 TGFB3 ZNF700 TMEM170B RASGEF1B SUSD2 CYP4F22
PTEN ATP7B DNAJC30 BUD23 POC1B GPC2 GOT2 ABCA2 ENTPD6 EFNA5 RHPN2 PPP1R35 CELF5 NPY4R2 ACAP3 ING1 SSH1 NMT2 MMP24 GTF2A1 HS3ST3A1 NALCN ICA1 TRMT2A PTGES3
GNA14 SPOPL MPZ FANCA GPATCH1 NECTIN4 CDC25A MFSD6 PURA SYCE2 EPHX1 ORAI1 TWIST1 SHISA5 RYR3 NCCRP1 SAMD15 HSPE1-MOB4 ODAD2 HSF1 HCFC1 BMPR1B NBEAL2 DPEP3 SPTAN1
